Organism: Rattus norvegicus
Source: Gene Ontology annotations
Aspect: biological process
Evidence codes: ISO sequence orthology

Genes annotated directly (2):
- Slc22a30 (solute carrier family 22 member 30): involved in, ISO
- Slc5a8 (solute carrier family 5 member 8): acts upstream of or within, ISO

GO term: short-chain fatty acid transmembrane transport
The directed movement of short-chain fatty acids into a cell or organelle. A short-chain fatty acid has an aliphatic tail containing fewer than 6 carbons.
Identifier: GO:0015913
Synonyms: short-chain fatty acid uptake
Parent terms: is a short-chain fatty acid transport; is a fatty acid transmembrane transport
Child terms with annotated genes: propanoate transmembrane transport (1)
